# embryonic/larval proventriculus outer layer

Organism: Drosophila melanogaster
Source: Alliance of Genome Resources curated wild-type expression

Outer layer of the proventriculus (cardia) of the embryo or larva.

Genes expressed here (2):
- Cyp4aa1 (Cytochrome P450 4aa1): (embryonic stage 13, RNA in situ) PMID:19289821; (embryonic stage 14, RNA in situ) PMID:19289821; 2 more
- odd (odd skipped): (dorsal closure stage, immunohistochemistry) PMID:10960790; (embryonic stage 12, immunohistochemistry) PMID:10960790; 5 more

Identifier: FBbt:00001874
Synonyms: larval proventriculus outer layer; outer wall of the embryonic/larval cardia
Parent terms: is a proventriculus outer layer; part of embryonic/larval proventriculus; part of larval midgut epithelium
